Organism: Homo sapiens
Source: DisGeNET, all sources
Class: Sign or Symptom

Score 0.3 or more (9):
ACHE, ADORA2A, ADRB2, ATP7A, CHRM4, CYP2D6, HTR1A, SCN8A, TRH

Score 0.1 to 0.3 (8):
ITPA, SCN2A, UBE3A, PLA2G6, SLC12A6, CIZ1, PGAP1, EARS2

Score below 0.1, mostly text-mined (3):
- MTR (5-methyltetrahydrofolate-homocysteine methyltransferase)
- PPP2R2B (protein phosphatase 2 regulatory subunit Bbeta)
- RPGRIP1L (RPGRIP1 like)

Disease: Tremor, Limb
UMLS: C0235081
